# Hypomyelination-cerebellar atrophy-hypoplasia of the corpus callosum syndrome

Organism: Homo sapiens
Source: Orphanet rare diseases and associated genes

Associated genes (1):
- POLR3A (RNA polymerase III subunit A): disease-causing germline mutation(s), PMID:22036171

Identifier: ORPHA:447893
Parent terms: is a Syndrome with corpus callosum agenesis/dysgenesis as a major feature; is a 4H leukodystrophy; is a Genetic syndrome with corpus callosum agenesis/dysgenesis as a major feature
